# regulation of glutamate secretion

Organism: Homo sapiens
Source: Harmonizome dataset GO Biological Process Annotations
Set type: biological process
Association: gene-biological process associations from curated gene annotations
Measurement: association by literature curation

Any process that modulates the frequency, rate or extent of the controlled release of glutamate. (Gene Ontology, GO_0014048)

Genes (13):
- IL1RN (interleukin 1 receptor antagonist)
- HRH3 (histamine receptor H3)
- AVPR1A (arginine vasopressin receptor 1A)
- GRM7 (glutamate metabotropic receptor 7)
- ADORA1 (adenosine A1 receptor)
- DPYSL2 (dihydropyrimidinase like 2)
- P2RX7 (purinergic receptor P2X 7)
- RAB3GAP1 (RAB3 GTPase activating protein catalytic subunit 1)
- AVP (arginine vasopressin)
- SNCA (synuclein alpha)
- HTR6 (5-hydroxytryptamine receptor 6)
- TRH (thyrotropin releasing hormone)
- NPY5R (neuropeptide Y receptor Y5)

Link: http://amigo.geneontology.org/amigo/term/GO:0014048
